# AUCCGGG

Organism: Mus musculus
Source: miEAA, miRBase Seed family mature

microRNAs (1):
- mmu-miR-7219-3p
